# Beta-gamma crystallin domain containing

Organism: Homo sapiens
Source: HGNC gene groups

The proteins encoded by these genes contain six beta-gamma crystallin like domains encoded in exons arranged like those in beta crystallin genes. The proteins encoded by these genes do not serve as crystallins. References: PMID:23199295, PMID:23043265.

Members (3):
- CRYBG2 (crystallin beta-gamma domain containing 2)
- CRYBG3 (crystallin beta-gamma domain containing 3)
- CRYBG1 (crystallin beta-gamma domain containing 1)

Identifier: HGNC group 1360
Parent terms: subgroup of Beta-gamma crystallins (CRYB, CRYG)
